Organism: Bos taurus
Source: Gene Ontology annotations
Aspect: biological process
Evidence codes: IBA biological aspect of ancestor; IEA electronic annotation; ISS sequence or structural similarity

Genes annotated directly (5):
- ARL8B (ADP ribosylation factor like GTPase 8B): involved in, IEA; ISS
- RAB7A (RAB7A, member RAS oncogene family): involved in, ISS; IBA
- RAB39A (RAB39A, member RAS oncogene family): involved in, IBA; IEA
- TMEM175 (transmembrane protein 175): involved in, IEA; ISS
- RAB7B (RAB7B, member RAS oncogene family): involved in, IBA

Genes annotated directly: involved in, IEA (4):
- CLN3 (CLN3 lysosomal/endosomal transmembrane protein, battenin)
- PIKFYVE (phosphoinositide kinase, FYVE-type zinc finger containing)
- RAB20 (RAB20, member RAS oncogene family)
- RAB34 (RAB34, member RAS oncogene family)

GO term: phagosome-lysosome fusion
The creation of a phagolysosome from a phagosome and a lysosome.
Identifier: GO:0090385
Parent terms: is a vesicle fusion; part of phagolysosome assembly
